Transcription factor: ZNF14 (zinc finger protein 14)
Species: Homo sapiens
Database: ChEA3 tissue library, prostate
Content: genes co-expressed with the factor in samples of this tissue

Co-expressed genes (300):
ZNF468 DNAJC28 ATOH7 ZNF28 C16orf46 ACSM4 CTD-2561J22.2 ANGPTL6 MRPL49P1 RSRC1 ZNF845 ANKRD18EP ZNF420 AC025335.1 ANKRD20A17P ZNF625-ZNF20 CD33 THUMPD3 DBT VN1R81P ZNF627 ZNF443 NBEAP3 NEURL2 ZNF816
RP11-777F6.3 ZNF530 ERCC4 ZNF137P MAPDA C17orf75 TSNAX KLHL8 BRI3BPP1 CENPBD2P KBTBD6 NPHS1 LYPD8 KCNE2 RFX4 IFT70A CTD-3105H18.14 METTL2A MS4A10 MEMO1P1 EBPL CENPBD1P PPP1R3D SWSAP1 GDF5-AS1
FAM227B C11orf71 SHQ1 KRT10-AS1 ZNF836 NKAPD1 RP11-368M16.3 MRPL30 CDADC1 WDR89 OR5H8 EEF1AKMT1 RP11-382N13.6 PIGX PPP1R2P6 DUXAP8 RP11-566K19.12 GTPBP10 CWC15 RP11-134E15.2 BAG5 CTD-2651B20.5 AC141272.1 ZNF286A FKBP4
RP11-325L12.5 KICS2 MKRN3 CTA-440B3.1 IGHV3OR16-9 RP11-841C19.1 RP11-321E8.8 AC011530.4 FCF1P8 RPL31P12 XX-CR54.1 RPS26P35 RP11-611O2.3 DNAAF11P1 BP-2189O9.2 RAF1P1 SPTY2D1 RP11-76E17.1 ZNF969P SMIM10L1 PRSS56 ZNF322 VN1R84P ACTG1P12 SEPTIN10P1
MTND2P5 RP11-492M23.2 TDG CTC-471J1.10 SLC25A17 RP11-17G11.1 PANK1 OR4F28P AC013262.1 MFAP3 RP11-115A15.4 SULT2A1 RPL7L1P11 AKTIP REEP3 NANP RP11-517A5.6 RP11-420K14.6 GCSH RP4-576H24.4 KBTBD7 CTD-2560C21.1 RABL3 CTD-2102P23.1 BPHL
FASTKD5 VMA12 TTI2 AC105339.1 RP11-278C7.2 PHF20 CLYBL CTD-2028E8.1 SVIP ZNF566 IGKV1D-33 ADSL MED31 ZNF578 MRPL57 HSPA14 SNAPC5 ERI2 FANCF MRPS33 DENND1B RBBP9 VDAC1P12 RP11-27I1.4 CERS6
KRT8P35 MRPS31 FAHD1 TUBD1 ABCD2 DCTN5 NSUN3 MIX23 ZNF254 CTC-575C13.4 OSBPL8 RP11-109G23.1 RPL12P45 RLBP1 GLYATL2 SENP2 CREBL2 DTWD2 CRADD C21orf91 RP11-468N14.3 FAM218A SLC5A5 RPL30P13 HTR2C
UBE3A CTC-559E9.13 WBP1LP8 MTERF1 ZSWIM7 RFPL3S SNRNP48 CPT2 RP11-331F4.4 TIMM8B VN1R21P SPATA7 LNX2 VTA1 ADAP2 RP11-480G3.1 SRSF8 NDUFAF1 HRK C2orf69 RPP38 CSAG1 HTR5BP DR1 KCTD21
SLC6A4 GTF2E1 KLHL9 DNAAF4 POLR3K CTD-3105H18.16 AC005534.6 FBXO28 RP11-259G18.1 SLC30A5 TEX12 SUMO2P10 CCDC25 BCDIN3D RPL23AP33 ZNF260 PECR CTR9 IMMP1L PUS3 RP11-331H13.1 KBTBD4 FAM74A4 LRFN2 SFMBT1
ZNF285BP IFT70B SNUPN RP5-1049G16.4 RPL9P30 RP11-334A14.2 AC136612.1 ZNF724 CCDC27 UQCC6 ZNF174 PPP2R2A RP11-139E19.2 SRD5A3 GSPT2 EID1 MED7 PABPC1P4 TRMT10C PIGBOS1 BNIP3P26 ENO4 OR7E14P ZNF573 RP11-755J8.1
AC093899.3 RP11-489C13.1 DIS3L AC009977.1 LINC03042 RMND5A ZNF582 MRPL35 IGHD3-16 LRRC58 MTPN TCEANC GAPDHP2 TRIM23 ZNF883 PTER CTD-2331H12.8 RP11-113A11.1 PDHX ZNF600 CCNT1 RPA2P3 ATP5MJ RGS9BP ZNF654
GGPS1 DLEU7 CPHL1P RP11-244N20.7 CTC-527H23.1 POMP COIL TMEM128 BAMBI ZNF595 ANKEF1 FRG1JP IFNG ALG10 PAGE1 CCDC59 EAF1 CTD-2533G20.1 ATXN7L3B ZNF682 RP11-497J7.2 SPPL2A BORCS7 SENP8 ZNF20
